Organism: Xenopus tropicalis
Source: Alliance of Genome Resources disease annotations
Evidence codes: IEA electronic annotation

Associated genes (1):
- cel.2 (carboxyl ester lipase, gene 2): implicated via orthology, IEA based on CEL (Hsa)

Disease: maturity-onset diabetes of the young type 8
A maturity-onset diabetes of the young that has material basis in frameshift deletions in the variable number of tandem repeats of the CEL gene om chromosome 9q34.13.
Identifier: DOID:0111105
Synonyms: CEL-RELATED DISORDER; diabetes and pancreatic exocrine; diabetes and pancreatic exocrine dysfunction; Diabetes-Pancreatic Exocrine Dysfunction Syndrome; DPED; maturity-onset diabetes of the young type 8 with exocrine dysfunction
Parent terms: is a maturity-onset diabetes of the young
